Disease: Serositis
Species: Rattus norvegicus
Database: Rat Genome Database disease ontology annotations
Description: Inflammation of a serous membrane.
Identifier: DOID:9002847
Synonyms: Serositides
Parent terms: is a Inflammation
Evidence codes: ISO sequence orthology

Genes annotated directly (2):
- Crp (C-reactive protein): ISO PMID:17596285
- Il1rn (interleukin 1 receptor antagonist): susceptibility, ISO PMID:17596285
